Gene set: PMC2741134__F2
Species: Homo sapiens
Database: Harmonizome dataset PFOCR Pathway Figure Associations 2023
Description: Inteferons pen the JAK-STAT pathway (Pathway Figure Optical Character Recognition, )
Study: PMC2741134
Link: https://pfocr.wikipathways.org/figures/PMC2741134__F2.html
Set type: pathway

Genes (10):
IFNAR1 IFNAR2 IFNGR1 IFNGR2 IRF9 JAK1 JAK2 STAT1 STAT2 TYK2
